# ZNF599 (zinc finger protein 599)

Organism: Homo sapiens
Source: ChEA3, GTEx co-expression library
Content: the 300 genes whose expression follows the factor's most closely across GTEx samples

Co-expressed genes (300):
ZNF19, IFT81, C19orf44, IFT74, POLR1HASP, CEP162, POLI, WDR35, ZNF607, STK36, WDR90, MDC1, CCDC66, IFT172, ZNF677, ZNF596, GLT8D1, IRAK1BP1, IFT140, DMTF1, PMS1, CLHC1, PJVK, ZNF577, MTA1,
AP4M1, IFT88, MALINC1, BRD8, ZNF606, ANKAR, TCTN1, CLBA1, BBS4, TTC12, CEP164, ALMS1, ZNF546, CCDC74B, FAM53A, PRPF40B, PHF1, ZNF135, MAMDC2-AS1, DNAJC9-AS1, EP400, CRAMP1, MOK, PACRGL, IQCC,
RANBP17, SPATA20, GPR135, IQCH, CCDC191, ZNF709, CCDC180, MDH1B, TSC2, ZC3H14, ZDHHC1, ZBTB26, ZNF345, PARP6, DYNC2H1, LEKR1, EP400P1, DNALI1, SPATA7, ERMARD, EFHC1, GFOD3P, IFT70A, ZNF311, STK33,
CEP43, MGA, C20orf96, ZNF518A, MLLT10, JHY, SUPT3H, BRD2, CIBAR1, MYO9A, DHX30, MROH7, ZNF829, ZSCAN9, SRRT, WDR19, UBN2, BBX, CCDC171, LMLN, ATXN2L, UBTD2, TCTN2, ZMYM4, WDR27,
ZNF214, PHC1, SLC39A13, SPECC1L, TRIM28, CDAN1, PWRN1, IFT56, DNAH14, USP44, CEP290, ZSCAN12, MKS1, FBF1, PAN2, SWI5, CARF, CCDC74A, CENPS, SPATA6, POGZ, ZNF177, SMPD4, SZT2, SPACA9,
MC1R, PRPF8, DYNC2I1, CFAP300, DHX57, ZNF433, MBD1, RBBP6, CATSPERE, OBSL1, TASOR, ZNF502, LENG8, ZRANB2, WDR73, ZCCHC14, CCDC154, IFT122, THOC1, USP40, DNAI4, RNF139-DT, S100PBP, GPATCH2, ST7L,
AK8, OSCP1, BBIP1, INTS11, CFAP298, CYP51A1-AS1, POMT2, ZNF507, SF3B2, ZNF175, KANSL3, SPMIP8, IFT38, SUPT5H, TPR, CTAGE7P, DYRK4, SMG6, ZNF585B, CEP95, EFCAB6, KDM1A, SETD1A, CCDC89, CCDC188,
IQUB, CFAP251, PIH1D2, SUGP2, NEK9, LZTFL1, AKR1E2, LINC00174, GLB1L, B9D1, ZNF471, QRICH2, CCDC121, ZNF610, TDRD10, ODAD2, PCM1, INCA1, IFT57, SYMPK, ZNF594, TSPYL5, EXTL3-AS1, WDR93, C2orf92,
FANK1, RIBC1, PRRC2A, ZNF578, TTC23L, INTS3, ZNF559, RAD17, LINC01539, LRRC37A3, IHO1, GIGYF1, HHIPL2, ZNF638, LCA5L, INTS1, TDRD6, SENP6, DNAI7, TSGA10, CETN3, GABPB2, TTC21A, TXNRD3, ASAP2,
ZNF226, KRABD1, TRIM66, LINC02175, AHI1-DT, HSF2BP, MNS1, PILRB, METTL3, CPAP, TSNAXIP1, FAM227A, ZNF496, C1orf56, DNM1P46, ST7-OT4, GPR156, DCAF5, DUSP15, SELENOV, COPS7B, IQCN, ZNF563, SCAND3, SPMIP5,
ZNF512, DYNLT2, ZNF567, CEP112, HDGFL2, LRTOMT, ZSCAN29, CDKL3, ERCC3, KRIT1, LINC02076, PCID2, SPESP1, TEKTIP1, ZNF473, PTDSS2, STPG3, PLEKHG4, CFAP91, UPF3A, TTC8, GRK4, TEX56P, MTNAP1, SAMD15,
DNAJC10, ADNP-AS1, IPO5, ALKBH3-AS1, AKNAD1, C22orf23, WBP2NL, TBL2, ZNF846, ZNF793, SORBS3, GDF9, MARCHF10, SPA17, CCDC116, ODF2, SYCE2, APPBP2, MOV10L1, ZNF875, MELTF-AS1, ERGIC3, CDK13, CCDC87, DRC10
